Organism: Homo sapiens
Source: Enrichr library Orphanet Augmented 2021
Set type: genes associated with a disease
Resource: http://www.orphadata.org/

Genes (101):
SORBS1, ADRA1A, ABCA8, SMIM14, AZGP1, SAR1B, TMEM150C, ADH1B, RANBP3L, CIPC, ACADL, SLC25A18, SLC6A1, MYRIP, PREX2, MAGI2, KCND3, ETFDH, TMT1A, PLPPR1, PRKN, CYP4A11, MCCC1, PEBP1, AGT,
FOLH1, ACSM5, AQP4, HPR, SPARCL1, CTNNA3, PEG3, ACSS3, LONP2, FOLH1B, HIBCH, FTO, LDHD, ALDH1L1, DLG2, BPHL, RGS7BP, ANGPTL3, PAH, TMEM192, PPARA, SUOX, ACAT1, CNDP1, PCCA,
ABAT, ADCY1, CTXND1, NFIA, BKGD, ALDH5A1, SIRT5, RAPGEF4, DAO, ALDH6A1, GARNL3, CGNL1, FAM107A, INSR, SELENOP, NADK2, TF, MAOB, ACACB, GHR, SLC1A2, GATM, MLXIPL, RGN, NDUFS1,
NDRG2, ETNPPL, HOGA1, HPN, CYB5A, DBT, ARHGEF26, KNG1, DMGDH, PTGR2, SLC22A10, CHDH, RNF180, BCKDHB, MRO, PPP1R1A, PAIP2B, DHTKD1, MMUT, BHMT, ANK3, SLC38A3, ATP1A2, ACADSB, ZYG11B,
HLF

Set: Developmental delay due to methylmalonate semialdehyde dehydrogenase deficiency ORPHA:289307
